transferase complex (GO:1990234)
Homo sapiens, miEAA, GO Annotations indirect mature

microRNAs (139):
- hsa-miR-299-5p
- hsa-miR-193b-3p
- hsa-miR-652-3p
- hsa-miR-1910-3p
- hsa-miR-7847-3p
- hsa-miR-26b-5p
- hsa-miR-6720-5p
- hsa-miR-148b-3p
- hsa-miR-4722-5p
- hsa-miR-4775
- hsa-miR-188-5p
- hsa-miR-4703-5p
- hsa-miR-6734-3p
- hsa-miR-23b-3p
- hsa-miR-3187-5p
- hsa-miR-6799-5p
- hsa-miR-224-3p
- hsa-miR-2355-3p
- hsa-miR-93-3p
- hsa-miR-6827-3p
- hsa-miR-372-5p
- hsa-let-7g-5p
- hsa-miR-340-3p
- hsa-miR-3689d
- hsa-miR-6749-3p
- hsa-miR-4684-3p
- hsa-miR-6511a-5p
- hsa-let-7e-5p
- hsa-miR-3622b-5p
- hsa-miR-200b-3p
- hsa-miR-6756-3p
- hsa-miR-1184
- hsa-miR-324-5p
- hsa-miR-6849-3p
- hsa-miR-6086
- hsa-miR-335-5p
- hsa-miR-361-3p
- hsa-miR-6851-5p
- hsa-miR-106a-3p
- hsa-miR-200c-3p
- hsa-miR-30b-5p
- hsa-miR-6831-5p
- hsa-miR-30e-5p
- hsa-miR-661
- hsa-miR-9-5p
- hsa-miR-30d-5p
- hsa-miR-5582-3p
- hsa-miR-6860
- hsa-miR-665
- hsa-miR-455-3p
- hsa-miR-103a-3p
- hsa-miR-214-3p
- hsa-miR-4768-3p
- hsa-miR-181a-5p
- hsa-let-7f-5p
- hsa-miR-371a-5p
- hsa-miR-6134
- hsa-miR-4735-5p
- hsa-miR-106b-5p
- hsa-miR-4482-3p
- hsa-let-7b-5p
- hsa-miR-153-3p
- hsa-miR-4458
- hsa-miR-371b-5p
- hsa-miR-615-3p
- hsa-miR-3158-5p
- hsa-miR-320a-3p
- hsa-miR-3942-5p
- hsa-miR-7108-3p
- hsa-miR-612
- hsa-miR-6807-5p
- hsa-miR-6840-3p
- hsa-miR-5189-5p
- hsa-miR-6792-3p
- hsa-miR-6789-3p
- hsa-miR-361-5p
- hsa-miR-7159-3p
- hsa-miR-6504-3p
- hsa-miR-4707-3p
- hsa-miR-92a-3p
- hsa-miR-4649-3p
- hsa-miR-124-3p
- hsa-miR-939-3p
- hsa-miR-6893-5p
- hsa-miR-138-2-3p
- hsa-miR-5197-5p
- hsa-let-7d-5p
- hsa-miR-6512-3p
- hsa-miR-101-3p
- hsa-miR-4649-5p
- hsa-miR-6729-5p
- hsa-miR-4691-5p
- hsa-miR-6868-3p
- hsa-miR-1285-3p
- hsa-miR-1827
- hsa-miR-1227-3p
- hsa-miR-616-5p
- hsa-miR-142-3p
- hsa-miR-4486
- hsa-miR-6501-3p
- hsa-miR-5697
- hsa-miR-802
- hsa-miR-4647
- hsa-miR-107
- hsa-miR-30c-5p
- hsa-miR-19b-3p
- hsa-miR-4662b
- hsa-miR-4500
- hsa-miR-4708-3p
- hsa-miR-1247-3p
- hsa-miR-548ao-3p
- hsa-miR-590-3p
- hsa-miR-550b-2-5p
- hsa-let-7i-5p
- hsa-miR-633
- hsa-miR-1-3p
- hsa-let-7c-5p
- hsa-miR-377-5p
- hsa-miR-885-5p
- hsa-let-7a-5p
- hsa-miR-98-5p
- hsa-miR-195-3p
- hsa-miR-6880-5p
- hsa-miR-196a-3p
- hsa-miR-582-5p
- hsa-miR-4426
- hsa-miR-3927-3p
- hsa-miR-34a-5p
- hsa-miR-448
- hsa-miR-17-3p
- hsa-miR-6808-5p
- hsa-miR-1205
- hsa-miR-373-5p
- hsa-miR-3667-3p
- hsa-miR-4451
- hsa-miR-940
- hsa-miR-19a-3p
- hsa-miR-200b-5p
- hsa-miR-3613-3p
